# DG(20:4(5Z,8Z,11Z,14Z)/20:1(11Z)/0:0)

Organism: Homo sapiens
Source: Harmonizome dataset HMDB Metabolites of Enzymes
Set type: metabolite
Association: protein-metabolite associations by manual literature curation
Measurement: association by literature curation

Genes (120):
AGK, AKAP13, ARAF, ARHGAP29, ARHGAP45, ARHGEF2, ARHGEF28, AWAT1, AWAT2, BRAF, CDC42BPA, CDC42BPB, CDC42BPG, CDIPT, CDS1, CDS2, CEL, CHN1, CHN2, CHPT1, CIT, DAGLA, DAGLB, DEF8, DGAT1,
DGAT2, DGAT2L6, DGKA, DGKB, DGKD, DGKE, DGKG, DGKH, DGKI, DGKK, DGKQ, DGKZ, GAL3ST1, GMIP, KSR1, KSR2, LIPC, LIPE, LIPF, LIPG, LPL, MOGAT1, MOGAT2, MOGAT3, MYO9A,
MYO9B, PCYT1A, PDZD8, PGS1, PITPNM1, PLCB1, PLCB2, PLCB3, PLCB4, PLCD1, PLCD3, PLCD4, PLCE1, PLCG1, PLCG2, PLCH1, PLCH2, PLCZ1, PLEKHM1, PLEKHM1P1, PLEKHM3, PLPP1, PLPP2, PLPP3, PNLIP,
PNLIPRP1, PNLIPRP2, PNLIPRP3, PNPLA2, PNPLA3, PNPLA4, PRKCA, PRKCB, PRKCD, PRKCE, PRKCG, PRKCH, PRKCI, PRKCQ, PRKCZ, PRKD1, PRKD2, PRKD3, RACGAP1, RAF1, RAPGEF2, RASGRP1, RASGRP2, RASGRP3, RASGRP4,
RASSF1, RASSF5, ROCK1, ROCK2, SGMS1, SGMS2, SNTG1, STAC, STAC2, STAC3, TNS2, TRPC3, TRPC6, TRPC7, UNC13A, UNC13B, UNC13C, VAV1, VAV2, VAV3

Link: http://www.hmdb.ca/metabolites/HMDB07514
